Organism: Homo sapiens
Source: Harmonizome
Disease- or phenotype-causing gene mutations for heritable human diseases or phenotypes curated from biomedical publications

GUCA1B (retinitis pigmentosa 48)
PNPT1 (spinocerebellar ataxia 25)
PTEN (vater association with macrocephaly and ventriculomegaly)
FAT4 (van maldergem syndrome 2)
IDH2 (d-2-hydroxyglutaric aciduria 2)
BZX (bazex syndrome)
D2HGDH (d-2-hydroxyglutaric aciduria; An 2-hydroxyglutaric aciduria that involves developmental delay, seizures, weak muscle tone (hypotonia), and abnormalities in the largest part of the brain (the cerebrum), which controls many important functions such as muscle movement, speech, vision, thinking, emotion, and memory. (Human Disease Ontology, DOID_0050575))
FZD4 (retinopathy of prematurity)
GRHL3 (van der woude syndrome 2)
TBX1 (digeorge syndrome; A T cell deficiency disease that is the result of a large deletion of chromosome 22 which includes the DGS gene needed for development of the thymus and related glands with subsequent lack of T-cell production. (Human Disease Ontology, DOID_11198))
MYH9 (fechtner syndrome)
UGT1A1 ([gilbert syndrome]; A bilirubin metabolic disorder that involves elevated levels of unconjugated bilirubin as bilirubin is not being conjugated as a result of reduced glucuronyltransferase activity. (Human Disease Ontology, DOID_2739))
EYS (retinitis pigmentosa 25)
LAMB1 (lissencephaly 5)
EVC (weyers acrodental dysostosis; Acrofacial dysostosis, Weyers type (WAD) is a rare ectodermal dysplasia syndrome with bone abnormalities, characterized by postaxial polydactyly, onychodystrophy, dental anomalies, and a mild short stature associated with normal intelligence. (Orphanet Rare Disease Ontology, Orphanet_952))
NRCLP2 (narcolepsy 2)
CND (dermoids of cornea)
CTSB (keratolytic winter erythema)
ASS1 (citrullinemia; An urea cycle disorder that involves the accumulation of ammonia in the blood. (Human Disease Ontology, DOID_9273))
FCGR3B (neutropenia, alloimmune neonatal)
HPE1 (holoprosencephaly-1)
MCOLN1 (mucolipidosis iv)
STQTL23 ({stature qtl 23})
IRF6 (van der woude syndrome; A syndrome characterized by the combination of lower lip pits, cleft lip with or without cleft palate and cleft palate alone. (Human Disease Ontology, DOID_0060239))
ABCC2 (dubin-johnson syndrome; A bilirubin metabolic disorder that involves elevated levels of unconjugated bilirubin without elevation of liver alanine transaminase and aspartate transaminase enzymes as a result of the deficient ability of hepatocytes to secrete conjugated bilirubin into the bile. (Human Disease Ontology, DOID_12308))
F8 (hemophilia a)
CEP57 (mosaic variegated aneuploidy syndrome 2)
HDL3 (huntington disease-like 3)
GALK1 (galactokinase deficiency with cataracts)
AR (androgen insensitivity)

Collection: OMIM Gene-Disease Associations
